TG(20:2n6/18:2(9Z,12Z)/20:4(5Z,8Z,11Z,14Z))
Homo sapiens, Harmonizome dataset HMDB Metabolites of Enzymes

Link: http://www.hmdb.ca/metabolites/HMDB53461
Set type: metabolite
Association: protein-metabolite associations by manual literature curation
Measurement: association by literature curation

Genes (34):
- APOA1 (apolipoprotein A1)
- APOA4 (apolipoprotein A4)
- APOA5 (apolipoprotein A5)
- APOB (apolipoprotein B)
- APOC3 (apolipoprotein C3)
- APOE (apolipoprotein E)
- CD36 (CD36 molecule (CD36 blood group))
- CEL (carboxyl ester lipase)
- CES1 (carboxylesterase 1)
- CETP (cholesteryl ester transfer protein)
- CPT1A (carnitine palmitoyltransferase 1A)
- CPT1B (carnitine palmitoyltransferase 1B)
- CPT2 (carnitine palmitoyltransferase 2)
- DGAT1 (diacylglycerol O-acyltransferase 1)
- DGAT2 (diacylglycerol O-acyltransferase 2)
- LIPA (lipase A, lysosomal acid type)
- LIPC (lipase C, hepatic type)
- LIPE (lipase E, hormone sensitive type)
- LIPF (lipase F, gastric type)
- LIPG (lipase G, endothelial type)
- LPL (lipoprotein lipase)
- MGLL (monoglyceride lipase)
- MOGAT1 (monoacylglycerol O-acyltransferase 1)
- MOGAT2 (monoacylglycerol O-acyltransferase 2)
- MOGAT3 (monoacylglycerol O-acyltransferase 3)
- MTTP (microsomal triglyceride transfer protein)
- P4HB (prolyl 4-hydroxylase subunit beta)
- PLB1 (phospholipase B1)
- PNLIP (pancreatic lipase)
- PNLIPRP1 (pancreatic lipase related protein 1)
- PNLIPRP2 (pancreatic lipase related protein 2 (gene/pseudogene))
- PNPLA3 (patatin like domain 3, 1-acylglycerol-3-phosphate O-acyltransferase)
- PNPLA4 (patatin like domain 4, phospholipase and triacylglycerol lipase)
- SLC27A1 (solute carrier family 27 member 1)
